RFX2 (regulatory factor X2)
Homo sapiens, ChEA3 tissue library, skin

Content: genes co-expressed with the factor in samples of this tissue

Co-expressed genes (300):
DNAH3, DCDC1, DRC5, DNAAF1, DNAH7, SAXO2, CFAP91, RGS22, DNAH10, ECT2L, CYP2B7P, SNTN, RPL21P54, ZDHHC11B, MAK, CCDC180, RP11-507K12.1, KIAA0825, RPEL1, DYDC2, DNAH6, CEP126, RP11-886H22.1, MAGIX, VWA3B,
DRC7, SPEF2, DNAH9, WDR49, CFAP47, FAM81B, ANKRD66, CFAP210, CDHR3, CAPSL, CFAP52, TPT1P3, CCDC60, SFTPB, PTRH1, CIBAR2, HNRNPA1P17, LRRIQ1, ZMYND10, RHOXF1, DNAH5, CFAP206, RPL7P32, CYP4B1, ERICH3,
STOML3, PLEKHS1, PLEKHG7, ENKUR, C1orf87, OR7E37P, DRC1, RP1, SERPINI2, C16orf89, OR7E36P, HYDIN, SLC34A2, RSPH1, CCDC187, LRGUK, LRRC36, MAS1, HMGB3P7, MRPS36P4, MAP3K19, SCGB3A1, DTHD1, RP11-715G15.2, THAP12P7,
SPAG6, ANKDD1B, WFDC6, AC073464.11, VWA3A, CIMIP2B, RP11-428G5.6, MSANTD2P1, IL5RA, OR4C4P, CFAP43, MYCBPAP, ANKUB1, SFTPA1, SCGB1A1, SPAG17, DOC2A, RP11-481N16.1, EGFEM1P, RP3-407E4.3, CAPS, MUC4, RP11-129G17.2, C6, RNFT1P2,
RP11-141C7.3, SPATA17, ARX, RSPH10B, BPIFB1, DNAH12, WDR38, PIH1D2, CENPUP2, MTCO1P21, CFAP221, HOATZ, MS4A15, AC136289.1, CNTN5, HSP90AB3P, ZDHHC20P3, DNAI4, HLA-J, NCAPGP2, CLXN, RP3-382I10.2, UQCRFS1P3, ZNF474, RP4-735N21.1,
CFAP77, OR7E155P, TUBA4B, C11orf16, OR5P1P, RP11-366L18.1, PRELID3BP5, KIR2DL4, CYCSP38, CYP2C8, SRSF9P1, CIMIP1, COQ10A, OR10D1P, CFAP99, RPS3AP47, OR2W2P, NANOGP4, CFAP70, CCDC30, HMGB1P23, RPS24P14, RP11-639F1.3, MTCO3P11, SIAH3,
AC018641.7, ECRG4, RP11-550I15.1, CFAP74, TSPAN19, RP11-794P6.2, KATNBL1P6, AC114812.9, ARHGEF38, TEKT3, PER2, AKAP14, PPP1R36, CP, RHOXF2, CFAP45, CA10, AK9, CDHR4, ODAD1, SLC60A1, CFAP126, PRDX3P4, HHLA2, DSCAML1,
NUTM2F, RP3-378P9.1, SLC9C2, RFX3, SGSM1, C2orf81, KCNN3, FANK1, KIF6, AGBL2, RP11-434C1.6, LRRC18, ZBBX, NME8, ENO4, RP11-52B19.10, TCP11X2, NEK5, KCNE1, FRMPD2, HSD17B13, MPIG6B, GOLGA2P3Y, PSMA2P3, HNRNPDP1,
CFAP276, DLEC1, ABCA13, DNAH11, WDR93, PTPRT, ERBB4, TCP11X1, ZSCAN5DP, CFAP299, NPM1P24, IQCN, DUSP18, LOC102723475, TPT1P12, MORN5, RP11-290L7.5, CFAP73, RP11-432F4.2, DUXAP1, NPIPA7, ZNF92P1Y, CCDC39, CTC-535M15.1, TMEM232,
DNAI1, CCDC162P, LMNTD1, EFCAB6, CTC-559E9.2, SLC6A16, OR52B4, FAM227A, CCDC17, COL28A1, BTNL9, DTX2P1, CDY6P, CFAP100, CR848007.2, POU5F1B, AK7, SLC5A7, RP11-468N14.11, ADGB, RP11-33E24.3, KB-1562D12.3, DENND6B, RP11-444E17.6, OR8R1P,
MIDEAS, LCA5L, IQANK1, AC138517.5, PLGLB1, CFAP68, LRRC46, LRRC74B, CFAP58, MUC16, NDNF, RP11-308N19.5, LRRC23, HYAL1, UBIAD1, CTC-441N14.4, SPCS2P3, IQCH, ZNF519P1, RP11-307A17.2, AC083899.1, CFAP65, GRIN3B, RABL2B, RABL2A,
OR52H2P, VIPR2, NWD1, DNAL1, HACD4, SLC5A5, WNT9B, ZNF345, AGXT, FYB2, AP000687.1, RP13-644M16.1, IFNA21, SMIM35, SETP14, RAB36, AGBL4, LILRA5, CCDC198, RP11-475I24.9, AQP4, RP5-1092L12.2, SLC47A1, AC007875.2, DAPK2
